Proteomic analysis X vs B
Homo sapiens, Enrichr library Enrichr Users Contributed Lists 2020

Set type: gene lists contributed by users
Resource: https://maayanlab.cloud/Enrichr

Genes (1332):
AAGAB, AAK1, AARS2, AATF, ABCA3, ABCC1, ABCE1, ABCF1, ABCF2, ABCF2-H2BK1, ACAA2, ACACA, ACAD9, ACADSB, ACAT1, ACBD3, ACOT13, ACOT7, ACOX3, ACSL1, ACSL4, ACTB, ACTG1, ACTN4, ACTR10,
ACTR2, ACTR3, ADAMTSL1, ADAR, ADD1, ADH5, ADI1, ADK, ADNP, ADO, AEBP2, AFF4, AFG2B, AHCYL1, AIFM1, AIMP1, AK2, AKAP9, AKR1B1, AKR1C1, AKR1C2, AKR1C3, AKR1C4, AKR1D1, AKT2,
ALDH3A2, ALDH7A1, ALKBH5, ANAPC5, ANAPC7, ANGPTL2, ANLN, ANXA1, ANXA7, AP1S1, AP2A1, AP2A2, AP2S1, AP3S1, APCDD1, APIP, APMAP, APOBEC3B, APOBEC3D, APOBEC3F, APOBEC3G, APOBEC3H, APOE, APOL1, APOL2,
APOO, APP, ARCN1, ARFIP1, ARHGAP12, ARHGEF1, ARHGEF12, ARID1A, ARL2BP, ARL3, ARMCX3, ARPC1B, ARPP19, ASF1A, ASH2L, ASPH, ATAD2, ATAD3A, ATAD3B, ATAD3C, ATG5, ATL2, ATL3, ATM, ATOX1,
ATP13A1, ATP2A2, ATP2B1, ATP2B4, ATP6V0D1, ATP6V1B2, ATP6V1C1, ATP6V1E1, ATP6V1F, ATXN10, ATXN2, ATXN3, ATXN7L3B, B2M, BAG3, BAG6, BASP1, BAX, BCAP31, BCCIP, BCL2L13, BCL7C, BCLAF1, BID, BIRC6,
BLMH, BLOC1S5, BLVRA, BOD1L1, BOLA2, BOLA2B, BOLA3, BOP1, BRCC3, BRD2, BRD3, BRD7, BRK1, BSDC1, BST2, BTF3, BZW1, CACTIN, CACYBP, CALCR, CANX, CAP1, CAPNS1, CAPRIN1, CAPZA1,
CAPZA2, CARHSP1, CASK, CASP2, CAST, CBX3, CBX5, CC2D1A, CCDC12, CCDC158, CCDC22, CCDC47, CCDC97, CCM2, CCS, CCT6A, CD47, CD63, CDC16, CDC26, CDC34, CDC37, CDC42, CDC42EP1, CDC5L,
CDK2, CDK4, CDK7, CDKN2A, CDKN2AIP, CDKN2C, CDV3, CDYL, CELF1, CEP290, CERS2, CFDP1, CFL2, CHAF1A, CHAF1B, CHAMP1, CHCHD2, CHCHD2P9, CHCHD3, CHCHD6, CHID1, CHMP4B, CHMP4BP1, CHMP5, CHN1,
CHTF8, CIAPIN1, CIRBP, CIZ1, CKAP4, CKMT1A, CKMT1B, CKS1B, CKS2, CLCC1, CLGN, CLIC1, CLIC4, CLP1, CLTA, CLUH, CMBL, CMC2, CMPK1, CNN2, CNN3, CNOT10, CNOT2, CNOT3, COA6,
COA7, COASY, COL18A1, COMMD2, COMMD8, COMMD9, COPB2, COPRS, COPS7A, COTL1, COX17, COX7C, CPD, CPOX, CPSF1, CPSF4, CPSF7, CPVL, CRAT, CRBN, CRIPT, CROCC, CROT, CRTAP, CRYZL1,
CSDE1, CSNK1A1, CSNK2A1, CSNK2A3, CSNK2B, CSRP1, CSTF3, CTBP1, CTNNA1, CTNNB1, CTNNBIP1, CTPS1, CTSS, CTSZ, CUEDC2, CUL1, CUL4A, CUX1, CWC22, CYC1, DACH1, DAG1, DAXX, DBN1, DCAF10,
DCAF5, DCAF8, DCTD, DCTN1, DCTN3, DCTN4, DDA1, DDAH1, DDI2, DDRGK1, DDX1, DDX10, DDX31, DDX39A, DDX39B, DDX3X, DDX3Y, DDX42, DDX46, DDX49, DDX5, DDX50, DDX51, DDX56, DDX6,
DEK, DERL1, DERPC, DHRS4, DHRS4L1, DHRS4L2, DHRS7, DHX9, DIABLO, DIDO1, DIMT1, DIP2B, DKC1, DLG1, DLGAP4, DMAP1, DMD, DNAJA1, DNAJB1, DNAJC13, DNAJC17, DNAJC3, DNAJC7, DNM1, DNM1L,
DNM2, DNM3, DOCK7, DPH5, DPM1, DPYSL2, DR1, DRAP1, DTD1, DTYMK, DUT, DYNC1LI2, DYNLL2, DYNLRB1, DYNLT1, EBP, EEA1, EEF1D, EEF1G, EEF2, EFHD2, EGLN1, EIF1, EIF1AX, EIF1AY,
EIF1B, EIF2AK2, EIF2AK4, EIF2B4, EIF2S1, EIF3A, EIF3B, EIF3C, EIF3CL, EIF3E, EIF3G, EIF3I, EIF4A1, EIF4A2, EIF4B, EIF4E, EIF4E2, EIF4EBP1, EIF4ENIF1, EIF5, ELAVL1, ELMOD2, EMC1, EMD, EMG1,
ENAH, ENO1, ENPP1, EPB41, EPHB2, EPHX1, EPN2, ERGIC1, ERGIC2, ERH, ERLIN1, ESD, ESYT2, EWSR1, EXOC2, EXOC5, EXOSC10, EXOSC6, F8A1, F8A2, F8A3, FABP3, FAF2, FAM3C, FANCD2,
FANCI, FASN, FAU, FBL, FBN2, FBXO22, FDPS, FH, FIBP, FIP1L1, FIS1, FKBP10, FKBP14, FKBP2, FKBP5, FLII, FLYWCH2, FNBP1, FOXH1, FRYL, FTO, FTSJ3, FUNDC2, FYCO1, G3BP2,
GAA, GABPA, GAK, GALK2, GALM, GALNT2, GAPDH, GAR1, GBP1, GBP2, GBP3, GEMIN5, GIPC1, GLE1, GLG1, GLRX, GLTP, GM2A, GMPPA, GMPR2, GNAI2, GNAQ, GNAS, GNB1, GNB2,
GNG10, GNG12, GNL2, GNPDA1, GOLGA1, GOLGA2, GOLIM4, GOLM1, GOLPH3, GOPC, GOT1, GPATCH8, GPC1, GPHN, GPKOW, GPX1, GRB2, GRIPAP1, GRWD1, GSK3A, GSN, GTF2E1, GTF2H2, GTF2H2C, GTF2H2C_2,
GTF3C2, GTF3C4, GTF3C5, GYG1, GYS1, HACL2, HAT1, HAUS5, HAUS6, HDAC2, HDDC2, HDGF, HDLBP, HEBP1, HEBP2, HECTD1, HERC4, HIF1AN, HIRA, HLTF, HMGB1, HMGN2, HMGN5, HNRNPA3, HNRNPC,
HNRNPCL1, HNRNPCL2, HNRNPCL4, HNRNPK, HNRNPL, HNRNPR, HOMER1, HOOK3, HS2ST1, HSBP1, HSD17B11, HSD17B12, HSD17B4, HSP90AB1, HSP90AB3P, HSPA13, HSPA4, HSPA8, HSPB1, HSPB7, HSPB8, HSPBP1, HSPG2, HTRA2, ICE2,
IDE, IFT27, IFT74, IGBP1, IGBP1C, IGF2BP1, IGF2BP3, IGF2R, IGFBP7, IKBIP, IKBKG, ILF2, ILK, IMP4, IMPA1, INA, INPPL1, INTS3, INTS7, IPO8, IPO9, IQGAP2, IRF2BP2, IRGQ, IRS2,
ISOC1, IST1, ITPK1, ITPR2, IWS1, JAGN1, JUND, KDM2A, KDM4A, KEAP1, KHDRBS1, KHDRBS3, KIF11, KIF21A, KIF22, KIF23, KIF2C, KLHDC2, KLHL42, KPNA2, KPNB1, KTI12, KTN1, LAGE3, LAMC1,
LAMP1, LAMTOR3, LANCL1, LARP1, LAS1L, LASP1, LIMA1, LIMD1, LITAF, LLGL1, LMAN1, LMAN2, LMCD1, LMNA, LMNB1, LMNB2, LMO7, LONP2, LRP1, LRPAP1, LRRC40, LRRC41, LRRC47, LRRC59, LSG1,
LSM12, LSM5, LSM6, LTA4H, LTBP1, LTBP4, LTF, LYAR, LYPLA2, M6PR, MAD2L1, MAEA, MAGEA1, MAGEA10, MAGEA11, MAGEA12, MAGEA2, MAGEA2B, MAGEA3, MAGEA4, MAGEA6, MAGEA8, MAGEA9, MAGEA9B, MAGEC2,
MAGEE1, MAGI1, MAGOH, MAP1B, MAP2K2, MAP2K3, MAP3K7, MAP4, MAP4K4, MAPK1, MAPK14, MAPK9, MAPRE1, MARCKS, MAT2A, MCM3, MDN1, ME1, MED16, MED18, MED25, MEIS2, MEMO1, METAP1, METAP2,
METTL14, MFGE8, MFN1, MIA3, MICAL3, MINPP1, MKRN1, MKRN4P, MLEC, MLF2, MLH1, MLLT11, MLST8, MMP14, MOB1A, MOB1B, MON2, MPG, MPHOSPH6, MPP1, MRPL11, MRPL12, MRPL19, MRPL23, MRPL24,
MRPL4, MRPS18B, MRPS23, MRPS34, MRPS6, MSI1, MSI2, MSRB3, MT-ATP6, MT3, MTA2, MTFR1L, MTHFD1, MTHFD2, MTX1, MUC5AC, MVP, MYBBP1A, MYCBP, MYCBP2, MYH14, MYL6B, MYO1C, MYO6, NAA11,
NAA15, NAA35, NAA50, NACA, NADK2, NAE1, NANS, NAPG, NBN, NCAM1, NCAPD2, NCAPG, NCK2, NCKIPSD, NCLN, NDC80, NDUFA8, NDUFAF2, NDUFB10, NDUFB9, NEDD1, NELFA, NELFE, NENF, NIP7,
NIPBL, NLN, NMD3, NME1, NME1-NME2, NME2, NME2P1, NMT1, NOL11, NOL9, NOP14, NOP2, NOSIP, NOTCH2, NPM3, NR2C2AP, NRBP1, NRF1, NSDHL, NSMCE4A, NT5DC1, NTMT1, NUCB2, NUCKS1, NUDCD2,
NUDT10, NUDT11, NUDT5, NUFIP2, NUMA1, NUP133, NUP153, NUP160, NUP188, NUP210, NUP37, NUP93, NXF1, OCIAD1, OGFOD1, OGT, OLA1, ORC6, OSBP, OSBPL11, OTUB1, OTUD6B, P4HB, PA2G4, PABPC4,
PABPN1, PAF1, PAICS, PAK1, PARN, PAWR, PAXBP1, PC, PCBP1, PCBP4, PCF11, PCID2, PCIF1, PCM1, PCNA, PCP4, PDCD2L, PDCD4, PDCD5, PDCL, PDLIM3, PDLIM5, PDLIM7, PDPK1, PDPK2P,
PDS5A, PEF1, PEG10, PEG3, PELO, PEPD, PES1, PEX1, PFDN4, PFDN5, PFKM, PFKP, PGAM1, PGAM4, PGGT1B, PGM2, PGM2L1, PGM3, PGM5, PGRMC2, PHGDH, PHKB, PHKG2, PI4K2A, PICALM,
PIN1, PIP4K2B, PIP4K2C, PIR, PLAA, PLCG1, PLD3, PLEKHF1, PLIN3, PLOD3, PLS1, PLS3, PM20D2, PMPCA, PNKP, POFUT1, POLD1, POLD3, POLR2A, POLR2B, POLR2C, POLR2E, PON2, POP1, POR,
PPAT, PPCS, PPIA, PPIB, PPIF, PPIL1, PPM1A, PPM1B, PPM1E, PPP1CA, PPP1R10, PPP1R13L, PPP1R14B, PPP1R2, PPP1R2B, PPP1R2P1, PPP1R8, PPP2R2A, PPP2R5C, PPP2R5D, PPP2R5E, PPP4R2, PPP5C, PPP6C, PPT1,
PQBP1, PRDX1, PRKAR2B, PRKCI, PRMT1, PRMT3, PRMT5, PROK1, PRPF38A, PRPF38B, PRPF8, PRPS2, PRPSAP1, PRPSAP2, PRRC1, PRRC2B, PSMA1, PSMA7, PSMB2, PSMB3, PSMB6, PSMB9, PSMC1, PSMC2, PSMC3,
PSMC4, PSMC5, PSMD11, PSMD12, PSMD13, PSMD3, PSMD6, PSMD7, PSME4, PSMG1, PTGR1, PTOV1, PTPN1, PTPN11, PTRH2, PUM2, PURA, PURB, PXN, PYCR1, QDPR, RAB11A, RAB11B, RAB13, RAB14,
RAB1A, RAB3GAP1, RAB5B, RAB6A, RAB6C, RAB6D, RABL3, RAD23A, RAD23B, RALBP1, RALGAPB, RALY, RANBP1, RANBP3, RANGAP1, RAP1B, RAP1BL, RAVER1, RBBP4, RBBP6, RBBP7, RBFOX2, RBM14, RBM14-RBM4, RBM15,
RBM22, RBM26, RBM3, RBM33, RBM4, RBM45, RBX1, RDH11, RDX, RECQL, REL, REXO4, RFC3, RFK, RHOB, RHOC, RLN3, RMND5A, RNASEH2C, RNF113A, RNF20, RNF213, RNF40, RNH1, RNPS1,
ROCK2, RPA3, RPF1, RPF2, RPL13, RPL13A, RPL14, RPL15, RPL17, RPL23A, RPL27A, RPL3, RPL30, RPL31, RPL36, RPL6, RPL7, RPL7A, RPL7L1, RPL8, RPLP0, RPLP0P6, RPLP2, RPN2, RPP30,
RPS11, RPS12, RPS16, RPS2, RPS20, RPS24, RPS25, RPS27A, RPS27L, RPS3, RPS4X, RPS6KA1, RPS8, RPS9, RRBP1, RRM1, RRM2, RRP1, RRP15, RRS1, RSL1D1, RSRC2, RTCA, RTF1, RTN4,
RUFY1, RUVBL2, SACM1L, SAE1, SAMHD1, SAMM50, SBDS, SCAMP1, SCAMP3, SCCPDH, SCFD1, SCN1A, SCO1, SCRN1, SDCBP, SDSL, SEC13, SEC22B, SEC23IP, SEC24B, SEC24C, SEC24D, SEC61A1, SEC61B, SEC61G,
SEC63, SERPINH1, SET, SETD3, SETSIP, SF1, SF3A2, SF3A3, SF3B2, SF3B3, SF3B5, SGTA, SGTB, SHC1, SHOC2, SIN3A, SLC16A1, SLC25A11, SLC25A4, SLC27A4, SLC30A10, SLC38A1, SLC3A2, SLC7A5, SMARCA5,
SMARCB1, SMARCC2, SMARCD1, SMARCD2, SMARCD3, SMARCE1, SMC6, SMS, SMU1, SNAP23, SNAP29, SNRNP200, SNRPA, SNRPD1, SNRPD3, SNTB2, SNX18, SNX2, SNX27, SNX3, SNX4, SNX6, SOD2, SON, SPARC,
SPATS2, SPCS2, SPTBN2, SRGAP2, SRP14, SRP19, SRP68, SRRM1, SRRM2, SRRT, SRSF10, SRSF11, SRSF6, SRSF7, SRSF9, SRXN1, SSNA1, SSU72, STAT2, STAT3, STAU2, STBD1, STK24, STOM, STRN,
STRN3, STT3B, STX12, STX16, STX7, STXBP1, SUMF2, SUMO3, SUPT16H, SUPT4H1, SUPT6H, SURF6, SYMPK, SYNCRIP, SYNPO, SYNRG, SYPL1, SYTL2, SZRD1, TAB1, TAB2, TALDO1, TATDN1, TBC1D13, TBC1D24,
TBCA, TBCB, TBCC, TBK1, TCEAL3, TCEAL5, TCERG1, TCOF1, TCP1, TECR, TELO2, TERF2, TEX10, TFAM, TFG, TFIP11, TGOLN2, THOP1, THRAP3, THYN1, TIMELESS, TIMM50, TIMM8A, TIMM8B, TIMM9,
TIMP3, TIPIN, TJP2, TK1, TLE3, TLN1, TM9SF4, TMBIM6, TMCO1, TMED1, TMED9, TMEM109, TMEM11, TMEM132A, TMEM165, TMEM205, TMEM245, TMEM43, TMEM91, TMF1, TMPO, TMX1, TNFAIP3, TNPO1, TNPO3,
TOM1L2, TOMM20, TOMM34, TOMM6, TOR1AIP1, TOR1AIP2, TOX3, TOX4, TPM1, TRAM1, TRIM25, TRIM33, TRIOBP, TRIP10, TRMT1, TRMT112, TRMT2A, TRMT6, TRNT1, TSC1, TSC2, TSFM, TTC1, TTC5, TTC9C,
TUBA1C, TUBG1, TUBG2, TXLNA, TXNDC9, TXNL4A, TXNRD1, U2AF1, UBA2, UBA3, UBAP2L, UBE2C, UBE2D2, UBE2D3, UBE2G2, UBE2H, UBE2I, UBE2K, UBE2O, UBE2R2, UBE2S, UBE2T, UBE2Z, UBE3A, UBE3C,
UBL5, UBLCP1, UBQLN2, UBQLN4, UBR4, UBR5, UBTF, UBXN7, UCK1, UCK2, UFD1, UFM1, UGDH, UHRF1, UNC45A, UNG, UPF2, UROD, USP10, USP15, USP16, USP19, USP22, USP39, USP4,
USP48, UTP14A, UTP14C, UTP15, UTP3, UTP6, VAPA, VAPB, VAT1, VCAN, VIM, VPS13D, VPS26A, VPS29, VPS35, VPS45, VPS4A, VRK1, WAC, WBP11, WDHD1, WDR11, WDR12, WDR18, WDR36,
WDR6, WDR62, WDR82, WIZ, WRNIP1, WTAP, WWTR1, XPO1, XPO5, XRCC1, XRCC5, XRN2, XYLB, YRDC, YWHAQ, YWHAZ, ZC3H11A, ZC3H11B, ZC3H13, ZC3H18, ZC3H7B, ZCCHC8, ZFAND5, ZMPSTE24, ZMYM2,
ZMYM4, ZNF280C, ZNF428, ZNF598, ZPR1, ZWILCH, ZYX
